Organism: Homo sapiens
Source: Enrichr library GTEx Tissues V8 2023
Set type: genes expressed above or below average in a tissue or tissue sample
Resource: https://gtexportal.org/home/

Up-regulated or higher (19):
- OR4C45 (olfactory receptor family 4 subfamily C member 45 (gene/pseudogene))
- NKX2-5 (NK2 homeobox 5)
- CSRP3 (cysteine and glycine rich protein 3)
- TNNT2 (troponin T2, cardiac type)
- MYL3 (myosin light chain 3)
- TLL2 (tolloid like 2)
- SCN5A (sodium voltage-gated channel alpha subunit 5)
- ASB18 (ankyrin repeat and SOCS box containing 18)
- FABP3 (fatty acid binding protein 3)
- TNNI3 (troponin I3, cardiac type)
- MYBPC3 (myosin binding protein C3)
- XIRP1 (xin actin binding repeat containing 1)
- MYH7B (myosin heavy chain 7B)
- NMRK2 (nicotinamide riboside kinase 2)
- POPDC2 (popeye domain cAMP effector 2)
- HSPB3 (heat shock protein family B (small) member 3)
- C14orf180 (chromosome 14 open reading frame 180)
- TCF15 (transcription factor 15)
- HSPB7 (heat shock protein family B (small) member 7)

Set: Heart - Left Ventricle Male 70-79
